Gene group: Actin related proteins
Species: Homo sapiens
Database: HGNC gene groups
Description: References: PMID:12077353.
Identifier: HGNC group 1436

Members (20):
ACTL9, ACTR6, ACTRT2, ACTR5, ACTL10, ACTRT3, ACTR3, ACTR1A, ACTRT1, ACTR2, ACTR10, ACTL7A, ACTR8, ACTR3C, ACTL6A, ACTL7B, ACTR1B, ACTR3B, ACTL6B, ACTL8
